# Stomach Female 30-39

Organism: Homo sapiens
Source: Enrichr library GTEx Tissues V8 2023
Set type: genes expressed above or below average in a tissue or tissue sample
Resource: https://gtexportal.org/home/

Up-regulated or higher (100):
ADAM28, ADH1C, AGR2, AKR1B10, AKR7A3, AKR7L, ALDH1A1, ANXA10, ARSD, ATP4A, ATP4B, B4GALNT3, C9orf152, CA2, CA9, CAPN8, CAPN9, CCKAR, CCKBR, CHGA, CLDN18, CLIC6, COL2A1, CTSE, CXCL17,
CYP2S1, CYSTM1, DGKD, EPN3, ERN2, ESRRG, FER1L6, FMO5, FOXA2, FOXA3, FOXQ1, FRMD1, GALE, GATA5, GCNT4, GHRL, GKN1, GKN2, GPRC5C, INSRR, KCNE2, KRTCAP3, LGALS9B, LHX5, LIPF,
MCIDAS, MECOM, MUC1, MUC5AC, MUC6, MYH13, NQO1, OR10R2, OSBPL7, PALM3, PDILT, PGA3, PGA4, PGA5, PGC, PIK3C2G, POU5F1, PSCA, PTGDR2, PXMP2, REP15, RFLNA, RFX6, S100P, SIDT2,
SLC26A9, SLC38A11, SLC4A2, SLC5A5, SLC60A1, SLC9A2, SLC9A4, SMIM22, SST, STARD10, SULT1C2, TFF1, TFF2, TMEM92, TPCN2, TRIM50, TRIM73, TRIM74, UGT1A6, VILL, VSIG1, VSIG2, VWA2, XYLT2, ZFPM1
